# Dendritic cell, Skin

Organism: Homo sapiens
Source: CellMarker 2.0
Tissue: Skin
Condition: normal

Marker genes (28):
- XIIIa: experiment (PMID 32763913)
- CD1C (CD1c molecule): experiment (PMID 34279540, 34707088, 35464471)
- TOP2A (DNA topoisomerase II alpha): experiment (PMID 32035984)
- GZMB (granzyme B): experiment (PMID 35013299)
- ITGAX (integrin subunit alpha X): experiment (PMID 33963011)
- CD1A (CD1a molecule): experiment (PMID 34707088)
- IL3RA (interleukin 3 receptor subunit alpha): experiment (PMID 33963011)
- Cd209a: experiment (PMID 32219160)
- CD1 C: experiment (PMID 32344053)
- CD68 (CD68 molecule): experiment (PMID 34707088)
- UBE2C (ubiquitin conjugating enzyme E2 C): experiment (PMID 32035984)
- MHCII: experiment (PMID 32219160, 33963011)
- LILRA4 (leukocyte immunoglobulin like receptor A4): experiment (PMID 33963011)
- C1orf54 (chromosome 1 open reading frame 54): experiment (PMID 34279540)
- CD14 (CD14 molecule): experiment (PMID 34279540)
- XCR1 (X-C motif chemokine receptor 1): experiment (PMID 34279540)
- Mgl2: experiment (PMID 32219160)
- THBD (thrombomodulin): experiment (PMID 33963011)
- CLE4C: experiment (PMID 33963011)
- CD4 (CD4 molecule): experiment (PMID 33963011)
- MRC1 (mannose receptor C-type 1): reported as CD206; experiment (PMID 32035984)
- CD1 A: experiment (PMID 32344053)
- ATP1B1 (ATPase Na+/K+ transporting subunit beta 1): experiment (PMID 34707088)
- CCL17 (C-C motif chemokine ligand 17): experiment (PMID 33483337)
- Cd209d: experiment (PMID 32219160)
- IRF8 (interferon regulatory factor 8): experiment (PMID 35013299)
- LAMP3 (lysosome associated membrane protein 3): experiment (PMID 32035984)
- NRP1 (neuropilin 1): experiment (PMID 33963011)

Cell Ontology: CL:0000451
Papers: Single-cell transcriptome analysis of human skin identifies novel fibroblast subpopulation and enrichment of immune subsets in atopic dermatitis. The Journal of allergy and clinical immunology 2020 (PMID 32035984) | Phagocytosis of Wnt inhibitor SFRP4 by late wound macrophages drives chronic Wnt activity for fibrotic skin healing. Science advances 2020 (PMID 32219160) | Single-cell transcriptomics combined with interstitial fluid proteomics defines cell type-specific immune regulation in atopic dermatitis. The Journal of allergy and clinical immunology 2020 (PMID 32344053) | Integrated Skin Transcriptomics and Serum Multiplex Assays Reveal Novel Mechanisms of Wound Healing in Diabetic Foot Ulcers. Diabetes 2020 (PMID 32763913) | Persistence of mature dendritic cells, T H 2A, and Tc2 cells characterize clinically resolved atopic dermatitis under IL-4Rα blockade. Science immunology 2021 (PMID 33483337) | Predicting anti-PD-1 responders in malignant melanoma from the frequency of S100A9+ monocytes in the blood. Journal for immunotherapy of cancer 2021 (PMID 33963011) | Single-cell analysis of human skin identifies CD14+ type 3 dendritic cells co-producing IL1B and IL23A in psoriasis. The Journal of experimental medicine 2021 (PMID 34279540) | Inhibition of keratinocyte ferroptosis suppresses psoriatic inflammation. Cell death & disease 2021 (PMID 34707088)
